Gene class: Testis - Late spermatids (cell type enriched in tissue)
Species: Homo sapiens
Database: Human Protein Atlas

Genes (2615):
LRRC43, AKNAD1, SPMAP2L, LYZL6, HDAC11, C12orf60, NOL10, PPP2R2C, EPGN, FBXO39, IL7, TMEM52B, CATSPER4, C3orf49, GLT1D1, NUP214, PRH1, AANAT, RABIF, RNF228, SPANXN5, VEPH1, PCMT1, ALLC, IQCF2,
OXNAD1, FAM221B, PDCL2, RNF141, E2F7, CTNNBL1, CAPZB, METAP1, MEX3D, FAM229B, PLIN1, TIMM50, TENT5C, EFCAB13, C10orf105, ODAD3, HMOX2, AKR1D1, A3GALT2, HYAL3, CRYBG2, RHOBTB1, SYT13, MAT1A, C3orf38,
CALM3, SNX31, PRRX2, TRAPPC5, NPHS1, CORT, STK35, HDAC4, TRIML1, KLHL41, SLC16A5, MEGF11, DEFB134, ETNK2, CLPP, GJA10, ACRV1, MLF1, PHF7, UBE2R2, LAIR2, C8orf90, FREY1, TGM7, FRAT1,
LYLDT1, SPIRE1, RAD23B, RNASE13, UBE2J2, G2E3, CTNNA2, SBF1, MOCS3, FCAMR, CFAP263, PLCXD2, ODF2, SPDYE1, PTPMT1, FAAP20, CATSPER1, PRKCG, UBQLNL, MEIS3, TMCO2, CFAP68, ARL13A, LRRC51, NDUFV3,
FBXO6, NEUROD4, C22orf42, SCGB1D4, GFY, TSACC, MYBPC3, ARL2, LYZL4, FAM241B, TEX28, AMER2, ZNF475, KLF17, DUSP13B, C10orf62, SYT9, CCNY, TLCD3B, UTRN, FARS2, TAF1L, IQCE, USH1G, SPATA31A1,
TRMT5, FAM246C, PSMC4, SIK3, HCAR1, DIS3L2, SAXO1, HERPUD2, TXNDC2, MAGEB5, PLCZ1, LRP1B, CAVIN4, TRAC, DRD2, TSPAN16, MSRA, CCDC159, UQCRC1, MFF, TNP2, EIF3G, CTNNA3, SPATA31E1, MSMB,
TLCD1, SAXO4, GCNT3, MAST2, FAM209A, C8orf58, PHC2, ADRM1, EXPH5, EPB41L3, TEKT1, ATAT1, PLPP6, ACTN3, JSRP1, SEPTIN4, CLCNKA, TMCO5A, RPL3L, GOSR2, KLHL10, EFCAB6, CACNA1S, KLHDC9, SMIM9,
STPG3, SPOCK3, CD109, CFAP58, PPM1G, SLIRP, GPRIN2, MAPK15, PZP, AZIN2, NOL6, VWA3B, ATP6V1F, ZNF487, TREH, TMEM125, MUC19, RGMB, SBDS, GABRA1, OR7E24, TMEM269, PTP4A1, XIRP2, GLYAT,
TMEM205, CIMAP1C, CSF2RB, MBOAT4, HRG, IGSF9, ADCY8, DHRS7C, C6orf163, RIMBP3, LRFN4, ABRA, STK16, CCR6, MAP3K19, LRRC71, OR7D2, ACTL7A, POFUT3, MCRIP2, ZFHX4, CIMIP4, FHL5, ACTL10, CABS1,
GP6, CHST8, GJA9, OVOL1, SSMEM1, SLC25A51, IL1RN, FRMD4A, CREM, PAGE3, MOV10L1, ABHD8, DGCR6L, CPAP, ADGRD2, CEP41, FAM186B, ZPR1, CIBAR1, ZNRF4, STYXL1, KIF3B, DGAT2, KLK3, PRM3,
IPO13, NOSIP, VRK3, SAC3D1, RUNX2, OLR1, REM2, CRAT, EEF1D, DNAJC24, SOCS7, RUNDC3A, AGPAT2, DDX20, TMPRSS6, ARRDC5, HHLA2, OR2L2, GNG2, ELOF1, IL17D, SCN3A, IGKV6D-21, CCDC126, ZNF440,
FAM237A, ALKBH7, HSD11B1L, MPIG6B, GLP1R, NUDT1, DDHD1, SLC34A2, FAM220A, ZNF705A, ZNF766, ZNF543, FAM163A, OXLD1, ZNHIT2, MYBPC1, SPPL2C, PDILT, TEX50, IGSF11, LRRC28, C8orf74, COL2A1, ZNF790, GALNT5,
TRBV27, GGTLC1, CCDC24, MAST1, DLX6, ZDHHC12, DYNLRB2, FOXD1, SCLY, SLC22A14, GSTCD, DENND1A, DRC12, EBLN1, CPNE9, SH3RF2, FAM81B, TXNDC8, HLA-G, SVIP, FAM194C, IQGAP2, REC8, FAM90A27P, MPHOSPH9,
PLEKHS1, CENPW, GRIK1, CLPB, TCEANC2, BEAN1, FCGR1A, CEP152, PRMT8, FAM227A, LMO1, TEX54, DDI1, AARSD1, CHRNB4, BTG4, GRM3, SPRR4, TXLNB, CATSPERQ, COX6B2, IGHV3-49, ERICH6, YPEL1, LMNB1,
TAF10, OR10J1, KXD1, SLC30A10, UBE2M, DALRD3, MIPOL1, ZC2HC1B, ZFAND3, AIM2, MAP2K2, SPMAP2, SDR42E2, ZFP42, UBL4B, C16orf78, NPIPB2, TMEM108, ALK, TFAP2B, SEC14L1, OCSTAMP, SLC5A1, MS4A14, ADGRV1,
TTC22, B9D2, SRRM4, TEKT4, LOC122394732, APOBEC4, STK32C, SPATA1, FAM170B, NPC1L1, STPG4, SPATA24, ISLR2, C1QTNF3, ARL4D, MLIP, SUN5, CIMIP1, ZNF653, APOL5, EMC9, ST8SIA5, LIAT1, DDA1, CCL4,
UBE2J1, ZNF607, CPHXL, YPEL4, UNC79, LRRC37B, PRUNE1, BCL6-AS1, SPATA6, VWA5B1, H2AP, PSORS1C1, BACH1, NPM2, GPI, OGFOD2, YBEY, PAIP2B, ACTRT3, FKBP7, SLC4A10, OR11H7, YBX2, GJB6, CMTM2,
DUSP15, CHD5, ADSS1, EIF4E, DMBT1, MRPL14, NFILZ, BEND7, TSPAN1, ABCA4, PLEKHD1, PITPNM1, GK, SPATA31H1, FAM135B, C9orf153, MEA1, USP38, SPMIP5, TSSK6, C1QL4, RGSL1, DNAJC18, FGA, SDCBP2,
TTC7A, SMCP, FBXL13, ITPRID1, CIMAP3, AKNA, STX5, LMNTD2, ELOB, CELF6, SCIN, TM4SF20, DOC2A, SERPINB11, REXO1, ACTBL2, HOXA3, SMIM48, MARCHF10, NPHS2, IGKV6-21, SIDT1, HES7, SPMIP8, RNF148,
ANGEL1, PCARE, TCP11, HK1, SMIM2, PPP1R11, DCDC2B, PRSS51, DESI1, ZNF646, CCDC184, FGL1, ZBTB48, GSKIP, MYH7B, ROPN1, APOM, MLLT11, SLC36A3, SULT6B1, LRRC9, SPMIP6, SLC45A2, GPR39, RAI14,
KCNRG, GPR87, SIX3, SKAP1, MAP3K14, TTBK2, TBX4, TMEM210, CFAP119, POLR1H, ACSM6, HMBOX1, TRBV7-1, TMEM247, PLEKHO1, NLGN1, ADAM21, WDR1, NUP155, SFTPC, CPO, PIERCE2, FCRL3, CA2, ZNF892,
SLC38A8, OR1K1, EGR3, RTP2, TEX51, CA9, ACOT12, NEBL, GRP, ADH4, CIMIP2A, DPYSL5, SLC17A1, TCEA2, ANKRD53, ANKRD55, SHOX2, PBXIP1, HSPB7, PRSS54, CELF3, ROPN1B, CLEC16A, FIMP1, SPATA9,
CFAP144, ITIH4, TSSK4, IZUMO1, CAMLG, GABRG3, GRINA, TP73, CHRNB2, TRPV6, CDH16, CNTF, GDPD5, IZUMO2, MTRFR, ZNF567, CUBN, FOXJ1, ABHD1, C11orf42, DRICH1, GOLGA6A, LUZP2, PROCA1, BCL7C,
SPATA32, OR8D1, ARMC3, PCBP3, LOC122455342, OR2H2, SCRT1, SLC44A5, PCSK4, TGM4, ZNF599, APOBEC2, CFAP74, GCKR, EYA1, DRC5, SLIT1, RGPD3, RNF181, CXCL16, ELL, SMCO2, SLC13A3, SF3A1, TG,
GPX5, FLT3, AKAP4, DUXB, S1PR2, AMBP, SLPI, RDH10, RAB3IL1, ULK4, SMKR1, GARIN5B, TSPO2, CDHR3, TNNI3K, MORN5, LRRC27, CALHM3, SACK1C, TROAP, HPD, UBC, MSTO1, TBR1, SEPTIN12,
MST1R, FAM8A1, RIMBP3B, LRRC8B, CHST13, GAPDHS, EGFLAM, HBZ, CYP2C8, TBATA, RNF114, POLR3C, ATAD1, TSGA10IP, IGHV1-24, CRISP2, STKLD1, PLEKHA1, MRPL51, MNS1, WBP2NL, ACOT13, SUV39H2, CCDC169, CEP76,
FGD3, IPO4, MYO3B, KRTAP5-9, SMIM23, ATP4A, TTC34, ETDB, ISCA1, TAF11L2, OR2G6, COX7A2, FGF14, PLCH1, ERCC4, WDR49, AVP, SLC44A3, ZNF705G, BPI, TOGARAM2, RNF138, AKAP14, EPHA10, KIF15,
C1orf87, RANGAP1, GOLGA6L10, ACOT7, FRG2C, WDR53, LRRC36, SH3BGR, XRRA1, SPEM1, CDKL4, CCDC197, FANCF, SVOP, ERICH2, CATSPERZ, EEF1AKMT4, CYLC2, DORIP1, CBY2, KCNH7, POLB, SPMIP9, SIL1, SNTG1,
GLRA3, GARIN3, HMCN2, GPR19, PRKACG, LELP1, TTC39A, EXOC1L, DNAI7, PDZD8, MRPS15, TRIM17, RP1, TMEM89, CA3, TEX55, SPACA1, CFAP96, CPXCR1, CDIN1, FBXW12, SLC6A5, ARMC12, GSTZ1, ALG3,
LAMC2, KRTAP13-1, LIPE, TP53INP2, IGBP1C, ZNF677, SLC5A9, MAGI1, TRAPPC2B, ARID3A, KRT75, CYP2J2, TUT7, FOXM1, SPDYE3, SLC2A8, ZNRD2, FFAR4, SP2, DGCR6, CCDC116, ZNF474, C1orf116, CCDC63, SPATA31D1,
NRXN3, ENTR1, SMIM42, PRR15L, AHSG, PAQR9, PPP1R27, SPATA31F3, PLCD4, CIB2, VASH2, FRMPD2, SDK1, PRSS56, C8orf48, FBRS, RDH8, AP1M2, CSNK1G1, SUN3, CASP14, AGAP5, C22orf31, VAV3, EVA1C,
DHX57, C5orf46, PLSCR2, SPMIP11, CDC34, FBXW5, TEX26, CCDC89, LIMD2, RGS8, CARHSP1, PGP, LRRIQ4, KCTD17, GRK6, DLGAP2, HK3, NECAB3, WDR64, SPATA25, SPATA31C2, VIL1, COX8C, POU2AF3, TTC23L,
UGT1A6, AKAP1, SLC25A52, CFAP276, RDH16, ARHGEF2, PCK2, REN, CCSER1, ASIC2, DGAT1, EFCAB3, ORMDL2, DPP7, SLC67A1, TP53TG5, PPM1E, SAXO5, TRIM29, SFXN5, TLE3, NOL4, NAA38, C16orf96, GLUL,
COL9A1, PFKP, IL12RB2, ZNF165, TAS2R1, TTLL2, NDUFS7, THPO, GAS2, SAXO3, BAG6, ABCB11, NUP98, CYB5R4, FAHD2B, TTN, C5orf52, ATL3, NFATC3, SGCA, PATE4, GPR135, RESP18, SRRT, STARD10,
SH3GL3, ACSM1, DNAH9, CHRM4, NDUFA13, ZNF420, ZNF85, CIMIP2C, SCN4A, UBL7, GPR137, CRIP2, PIERCE1, C17orf100, DDX3X, LURAP1, CCDC33, QPCTL, IQCF6, FAM76B, FANCD2OS, PPFIA2, TLCD3A, ALPK2, NSMCE1,
CYSTM1, BPIFA1, FNDC4, PFDN5, OR10D3, SLC9A1, MROH9, GDAP1L1, PKLR, TPPP2, NTRK3, MAD1L1, GIT1, USH2A, SPDYE18, DSG4, SPATA6L, ZNF345, GRXCR2, SIRPD, NOX5, WDFY4, SMIM45, SYN3, C3orf52,
ERVW-1, HEATR9, IBA57, TMPRSS11E, SYT16, POU2AF2, TMEM275, IL23R, JPT1, PDE1A, GPX2, CCKAR, SLC71A1, TTLL6, RBBP8NL, ACTRT2, CFAP20, PLAAT5, HARBI1, HIP1, PCCB, UCP3, C3orf18, METTL6, ITPKA,
RCC1, TMEM239, CCDC185, NRG1, SCN10A, H2AL1Q, C4BPB, SMIM12, SLC7A7, TEKT2, TOM1, FZD9, MAP6, SPANXB1, RPH3A, TEX44, AFG1L, C20orf144, TGIF2LX, PPM1J, B4GALNT3, ETV2, LSMEM2, TECR, EFCAB12,
KRT33B, H2AL3, TSSK1B, URAD, ZCCHC13, ZNF555, SLC25A41, DNAH14, PHF20, DRC11L, SPATA33, FAM177A1, PGAP2, HCN4, FTMT, RGL4, ANTXRL, EVX2, THBS3, SSX2IP, ADAM20, KCNV2, CXorf66, CFAP221, NNAT,
EIF5A2, TPH2, CHCHD6, FAM47A, PAFAH1B1, CWC15, MS4A18, SERPINB3, FANK1, GLT6D1, GP9, WDR93, NELL1, OAZ3, LRRIQ1, DHRS3, RFX1, INPP1, GALR1, KLK12, OASL, ANKEF1, RGPD4, KIFC3, OR1F1,
C16orf90, ITGA2B, ITIH3, MS4A13, IZUMO4, THAP2, PHLDB3, OSBP2, CNGA4, IL19, ZNF622, SPATA12, MS4A6E, NRDC, SPATS1, GOLGA8J, SEZ6L, CTNS, SMIM21, CCDC66, COL9A3, SLC3A1, TRGC2, ZNF628, DNAJB13,
SACK1F, SPATA19, EVI5L, MRPL41, RGR, SPTA1, UFD1, PRB2, OLFM2, DYDC2, TAFA1, TRAPPC2L, GIGYF2, MYOCOS, KLK13, XKR3, SBK2, GPX4, ZNF709, KCNA10, RFFL, C5AR2, RIPOR2, RAB11FIP5, SNCAIP,
BMERB1, ZNF100, MAPK8IP1, PHOSPHO1, C11orf91, SGSM2, TSNAXIP1, RPL10L, PARP6, OPTN, MFAP3L, FAM229A, C20orf173, SNORC, MPP2, PAOX, CDKN2A, ARMH1, GPR25, SPATA20, DNAJC4, SLC25A28, CHRM1, SKAP2, BCL2L14,
CFAP77, CD300LD, C16orf86, ATG7, ANO1, UNC45B, CCN6, LYRM1, MON1A, PLA2G1B, SPA17, POFUT4, SNTG2, FMC1, CLCN1, NTMT1, SNUPN, VWA3A, C19orf18, UBXN6, CCDC121, SORBS3, IAPP, CALCOCO2, USP42,
PCLAF, RNASE3, FBXO24, LRRC52, TNIP3, TTLL10, PSMD8, GTF2F1, FHAD1, SLC38A9, OTUD7B, UBAC1, VCF1, HIGD2B, TMEFF1, SMPD1, GPT, FDXACB1, PRKCE, RNF175, ACSL1, TEX35, OR4N4C, SERAC1, NUPR2,
TSGA13, PPP1R7, CYP26C1, ACRBP, CYP2R1, FYB2, COPS5, SMIM47, PRR29, SLC39A3, AQP7, RSPH1, CCDC87, PITX3, FSCB, DPYS, KRT15, DMAC2L, NPIPB6, DUSP18, OR14J1, LRRC46, CEP170, C13orf46, PGBDF,
PLA2G4E, GEMIN4, LY6G5C, PNPLA6, DBI, AKR1E2, NXPH2, HPCA, TRDN, SLC10A4, GOLGA6C, DMRTA2, CCL24, ARMS2, TBC1D28, PLK1, CFAP107, HTR5A, ERI3, H2AJ, C11orf97, PRAMEF14, MGAM2, HEMK1, CASQ1,
DMWD, TMEM139, MMEL1, FOXL3, CCL18, ANKRD61, BAP1, SLC38A7, CST8, PRSS55, RNF133, QRICH2, LYPD6B, DACT3, ALX1, UBE2U, DEMA1, OR6F1, LSMEM1, CDHR5, CLCNKB, KCNQ5, SACK1E, ESRP2, RAET1E,
LRTM3, SPEM3, TTLL5, TRBV7-3, CCDC70, ZNF570, DXO, TTC29, SENP8, MROH7, ATMIN, MOBP, CXorf65, PPP2R2B, TIAM2, FAM217A, PJVK, MIEF1, PRB3, ARHGAP35, SLC10A6, ZNF563, XYLT2, GSTK1, CCDC9,
FAM237B, CSNK1G2, FRMD5, RAB27B, CCDC91, CAMTA2, LGALS13, SLAMF6, ERLN, GK3, PABPC1L2A, CDRT4, KLHL40, KIF17, ATP1A3, GGH, TSSC4, LNPK, HPSE2, ZMYND10, SLCO1C1, ODF1, TENM4, SPMIP10, ADD2,
IQCF3, GABBR2, TEDDM1, CBY3, TAS1R1, DRD3, C12orf71, TMEM212, CTSF, FER1L6, TCF20, CLDN16, C10orf120, THAP9, LRRC53, NMNAT3, PGLYRP4, ANKRD13B, ASB4, NOL12, LYSMD2, SLC36A2, TRIM46, RNF38, SRRM3,
SPMIP2, TRIM58, TPPP3, OSBPL10, TRBV9, TMEM191B, BEST3, MRPL36, AK1, PEX11G, MRPS24, DUS2, CDADC1, GRID2, SPMIP1, SLC39A13, LMNTD1, FLACC1, SYT6, SH2D5, PSMF1, RGS6, ERGIC3, COX7B2, NXNL2,
SPATC1, KRTAP21-2, FEM1B, PRKCZ, RUVBL2, KRT25, DNAL4, CELF4, SLC12A1, TFAM, CEP295NL, ZFAT, CLDN17, AMZ2, PACRG, CCL20, WFDC5, CNGB1, ADA2, TUBA4A, ORMDL3, SLC35G3, BZW1, MTPAP, TRIM59,
RNF7, PPEF2, C1orf56, SEL1L2, MYO15A, PPP1R17, LNX1, RIBC1, LRRC3B, GHITM, DUSP21, LEMD1, NKX6-1, CLCA2, ZC3H10, TMEM81, TEKT5, C2orf81, ZC3H11D, KIAA0753, CIMIP3, MSANTD1, OPN3, OSGIN1, RASSF8,
ADIG, KLK5, VWA2, CCDC157, DZIP1L, SPEM2, ARL9, CAMK4, GPR12, TSPAN6, CRADD, GRK7, EFNB3, TOP6BL, CLEC20A, INPP5K, LPO, MUC1, CREB3, HABP4, CCDC200, TOMT, KISS1, NT5C1B, DNPEP,
MUC4, SYT5, CCDC154, KIF2B, RNF168, HIGD1C, DCAF5, SAMD4A, STAC3, TTR, SPATA3, ZMAT4, SYNJ2, AGBL1, SLC49A3, ZNF433, TAFA3, SNF8, TTC4, GUCY2F, SIRT4, OR5B21, NOTCH2NLA, MTHFSD, UBXN8,
COL11A2, GNAT3, BTBD16, PGK2, LOXHD1, CRYBA2, ORM2, CBLN1, ELMO3, C6orf120, EFCAB10, SLC51B, PSMA6, C6orf118, SPTBN2, SIM2, MRPL28, HTR1D, DNAJB7, PP2D1, C19orf67, TGFA, DPF3, MS4A5, DYRK1B,
CFAP141, LYL1, TNFAIP6, RHBDD2, NOAZFP, HOATZ, LYPD6, CHCT1, DCHS2, BAG1, RNF151, ISOC2, ZSCAN29, GARIN5A, NEFM, RMDN2, MORN2, CELA3B, TTLL8, CFAP61, SLC38A6, LMNB2, FER1L5, GPR85, FKBP8,
CCDC80, NBR1, FANCM, NRARP, ARHGAP42, CCDC136, TMDD1, TMEM215, CIST1, NOS1AP, CPT1B, ADAMTS13, TEKT3, B3GALT4, NUTM2G, PNLIPRP3, CETN1, GGN, HMCN1, FRAT2, RNASE12, GUCY2D, ANKRD9, CEP164, PADI2,
RELN, IQCM, PARD6A, ASXL3, BANF2, MSI1, SPMIP4, ZNF239, ZFAND4, GCM1, TUBG1, FNDC8, FAM163B, IGSF10, ASB5, THAP5, CUL1, FAAH, BNIP5, GJB5, RTP1, SRD5A2, MISFA, NDNF, NSUN4,
WDR37, EAF1, RNF125, PPP4R1, SOX6, USPL1, AMOTL1, GLRX2, SI, CEP112, INSC, MAD2L1BP, ZNF573, IL5RA, SIRPB1, TSSK3, KATNA1, CRACD, PHKG2, CCDC192, NFE2, CSNK2A2, MEIOC, ACKR5, SMG9,
KBTBD3, MGAT5B, PDYN, CIMAP1B, NWD1, OR52N2, TRAPPC12, MARCHF8, S100P, CHIA, CALR3, CXXC5, LCP1, MICOS13, RGPD8, CTDP1, GPRC5D, CLEC4F, C1orf105, CSNK2A2IP, ZNRF1, TBC1D21, TMEM191C, CCDC27, CATIP,
FICD, PRR30, UMODL1, CAMKV, LRRC69, DNAH6, DNAH1, DCST2, ZMYND15, CD55, CIB1, MMP24OS, CIMAP1D, CCDC81, SPACA4, BRK1, CFAP45, SPDYE2, H1-8, ATP7B, SOFU1, RETREG1, CCL1, AADACL3, C10orf53,
SELENOV, PRAC2, EXOC3L1, CMTM1, FAM24A, GRM5, CHRM5, EPHA6, CNBD1, ZNF565, LRIT1, TCP10L, PRSS37, WDR83, CCT8L2, BPIFB1, TMEM270, SETD9, MAK, DNALI1, CFAP95, ARHGAP15, TRBV6-8, OPRPN, OR7D4,
ZNF513, OTOA, FAM186A, ZNF821, TEX13A, NDUFA9, PLXNA4, TEX22, C2CD3, MAPK10, GARIN2, ZNF706, BPIFC, SERPINB6, MYCBPAP, OR2F1, CDC45, AKAP3, DNTT, IGDCC3, WNT7A, CCDC92, IPO5, ADRA1A, SLC7A13,
ACSBG2, ZDHHC3, PFN3, TLE4, TMEM53, FXR1, TBC1D10B, IGLL1, EFHC2, PSG8, KRT85, ENSG00000285749, KSR2, TLR3, SIGLEC15, MORN3, GFI1B, SAA4, COL25A1, BRINP2, C2orf66, CDRT15L2, STAT4, GK2, ADAM29,
STMN2, LYZL1, GRM7, PRAMEF11, PSMC5, SPATA31C1, EIF4H, SPDYE4, IRGC, C10orf90, UGT2B10, ASNS, ESR1, CNN1, TES, PRR27, MAP1S, NAGK, APLF, STAB2, SULF1, CLIP4, TMEM38B, RIIAD1, NRM,
H2BC11, SCUBE2, BRIP1, CFAP126, TP53RK, HNF4A, ARHGEF33, SOX30, ODC1, S1PR5, SLC25A37, PTPRT, TNFRSF21, DIAPH3, LRRC72, CLXN, TJP3, ETDA, SCP2D1, KNSTRN, UBXN11, TSKS, SWI5, NCBP2L, ARHGAP9,
ENOX1, AFAP1, ELAPOR2, RSPH10B, ATG9A, FGD4, LRRC74B, COMMD3, AQP5, AHRR, SLC5A8, LOC730098, TMEM144, GRHL2, ATP6V1E2, CCDC188, WNT2, ZNF451, GOLGA6D, ARIH1, MYO18B, CNIH2, TAFA2, ODAD2, OTOP2,
WDR62, CFAP20DC, PPP6R1, SPATA31A3, CDRT15, FSCN3, TRPT1, TMEM72, CNTN4, TSHR, G6PC2, CDKN3, KIF2C, DERL3, NAA80, H1-7, LRRC8C, PROM1, GORASP1, TBC1D3F, CRB2, PRR22, NR4A2, TMEM54, ING1,
SPATA21, PRR16, PDE6A, CRISP1, MMAA, PCDHA12, C11orf71, IL21, IL4I1, TEX52, NPTX1, LRRC73, HYDIN, ITK, OR51A7, HECW1, BAG5, OXCT2, NF2, PMS1, TFDP2, OR2H1, NUP35, AGBL3, MCF2L2,
ESRRB, GARIN4, TTLL13, AHCY, CDC14A, CCIN, MOSPD3, COX5A, TNC, SLC17A4, C9orf50, CHRM2, KIAA2012, DENND2D, LHX2, LENG1, EMC8, MKRN2, DDX53, CCDC54, GTSF1L, ANKFN1, CSMD1, MEIG1, GFRA2,
MMP7, POLR2I, FPR2, SLC35G5, SMCO1, DHRS9, TRBV16, PDE4A, ZNF222, HIPK4, TSBP1, ACTL7B, SNAP29, ZC3H11C, ACR, MEX3B, DTHD1, CPA5, CHRNE, CCDC60, LAMB4, S100A7A, AK8, MTFR1, CATSPERH,
GOLGA6L2, ACSL5, GRM8, COL6A5, FAM78A, COQ6, FAM161B, SPATA31D3, TRIM42, ICA1, CFAP57, LDLRAD4, PRB4, C16orf95, HSPB9, EPHA1, PIK3R5, IL17F, CHAF1B, WDR97, BRAP, LKAAEAR1, BSX, TPGS2, CAPSL,
ZC3H12A, CACNA2D3, MUC16, LECT2, EEF2KMT, CDH18, RSPH6A, LVRN, METTL21C, FABP12, SIRT2, ATG9B, ZNF124, RAD21L1, SMIM22, SCYGR4, REG4, SLC25A39, FAM76A, ADAM7, ZDHHC19, NACA2, WASHC3, TMEM91, GPATCH2L,
UNC13C, CPA6, WFDC11, SAG, PSD3, IQCJ, WSCD1, AMZ1, CIMAP2, UBE2N, KRT33A, EGLN2, MPST, CD37, IGHMBP2, SLITRK3, ADAMTS17, HMGB3, MIEN1, GNA14, C1orf159, POLD2, FAM187B, C12orf42, RUBCNL,
PCYT2, SPACA9, SLC37A1, TESK1, CCDC182, TGIF2LY, MPP4, MED26, MEP1A, KATNB1, RSPH10B2, LRRC74A, OR52D1, ARPC5L, TNR, OR56A1, KCNMA1, PKHD1, CYLC1, HEMGN, CFAP90, FUZ, RFX3, GPR158, OPLAH,
SERTM1, WDR54, TMEM31, DNAJA4, TTLL11, IQCF5, HEXIM2, ENAM, SSUH2, CA12, KRT7, CCER1, PPP1R13B, DRC10, OSER1, NELFE, DCUN1D1, LRP2BP, ATP2C2, CLEC17A, ANKMY1, VARS1, EVX1, ROPN1L, LUZP1,
MPC2, CDK5R1, FAT2, C19orf44, IGSF23, DNAAF3, CIMIP7, OSCP1, MAPKAPK2, ASAP2, CNTN2, MED7, RFPL1, RPP38, SEPTIN3, FCRL5, AGPAT3, LITAFD, SMIM33, STPG1, PDXDC1, NUTM1, UBALD1, CCDC196, CHCHD5,
LRRC10B, TRABD2A, CYB5R2, ESS2, NEURL1, KRTAP5-7, CCNYL1B, KCNF1, NGLY1, SNTN, FREM1, GRB10, FHDC1, GABARAP, UGT3A1, TNNI3, TESC, SESN3, NDUFA3, NTN1, ALMS1, CCDC7, PAX4, DCLK3, SGMS2,
LPAR6, PSENEN, CCHCR1, LRRC37A3, GSTO2, CLMN, GMNC, TOR2A, REEP6, TEX53, ZNF20, CPNE6, HSPA1L, TMEM132E, GALNT8, SYCE3, KLHDC3, ISG20L2, ASB15, GRK4, KNCN, OPRL1, SPZ1, CLVS1, P2RX3,
GPR45, IQSEC2, LOC122539214, LRRC18, ACP4, TNFSF11, SLC5A2, ZMIZ2, WDR20, MEX3C, MGAT4C, DEFB121, FNDC11, PDE1C, IL20RB, PLA2G12B, CARD18, SHBG, BOD1L2, OR8B3, KCNJ15, DYRK4, MPP7, C4orf17, PLAGL2,
COIL, AMDHD2, CACNG3, SERGEF, NDRG3, FAM47C, CFAP97D1, KCP, DRC7, TNP1, CHRNA1, C16orf46, RAB11FIP4, OR56A4, TEX29, ATXN7L1, GUCA1A, PTTG1IP2, NUP62, KLF5, TMEM190, CARTPT, CFAP184, TMEM132D, FAM222B,
EFCAB11, ACCSL, TIPE1, CAPN3, TMEM121B, NABP2, ZFHX2, C8B, RMND5B, DNAJB8, CFAP92, GJB7, ZSCAN5A, UNC5D, ACAP1, TREML2, PCDHB7, UBE2S, ANKRD60, GARIN1B, WASF1, DKKL1, TSPAN18, PLEKHA6, TPRG1,
MDGA2, NKX1-1, FILIP1L, NLRC3, TEX48, ELOA2, PPEF1, TIMD4, TRIM36, DYNC2I2, PKIB, RSPH4A, ANKS1B, PPP1R2C, OR5V1, CCDC179, IL21R, TEX46, CCDC183, PICK1, BTBD6, SPACA3, FETUB, RNF139, TTC16,
GTSF1, C17orf107, C2orf92, ZNF829, ZNF683, UBR7, PDXK, SMIM24, STARD6, FRMD3, NPIPB8, SNRPD2, NODAL, TUBB1, ARHGAP22, FOXK1, PMFBP1, CDKL3, RAB3IP, ITCH, ADTRP, LRRD1, TMC5, SYMPK, DMTN,
NDUFS8, PPP1R36, UBTD2, MFSD6L, COL11A1, PRADC1, TEKTIP1, RNASE11, SHH, MYG1, METTL26, ELP5, LIN28A, ADAT1, TPK1, UBXN10, PROX1, SMPD2, ARFGEF3, NCR3LG1, GPR18, DEF6, DCST1, TAFA4, GPS2,
SMAP1, OPRM1, UBA52, CT83, STX8, DDX39A, ST3GAL3, CIB4, ST14, CRH, PIK3R6, ZP1, WHR1, ARHGAP28, LRRC20, RAD51D, LPIN1, AGT, ZNF213, ZIM2, MOS, HEATR4, SCML4, SPATA18, ATPAF2,
DCC, GSG1, DRC1, NOS3, TPD52L3, SUGP1, CAPZA3, HAPSTR1, PRM2, FIBP, ZBTB20, ANAPC11, CPS1, IFT22, ELAVL4, MRPS21, CATSPER3, SRRM5, ZAR1, NDUFS6, NDUFAF3, MEI4, E2F2, RGS22, SPATA46,
TBC1D26, CPLX2, SPACA7, RABEPK, OVCH1, DRAP1, KRT34, NRIP3, PURG, TEX38, OR8B12, INPP4B, KIAA0319, MTX1, SPATA7, CAGE1, TRBV5-1, C4orf51, XPNPEP3, GARIN1A, CFAP157, FBXO10, FAM47B, MRLN, PTDSS2,
ASGR1, PRSS58, ATP1B3, CIMAP1A, FBXL14, LAMP3, CLDND2, SLC35E4, ZHX3, CBLL2, C7orf78, SPAM1, COMP, BPIFA3, TRBV5-6, CACNA1C, RSPH3, IFRD2, KSR1, CALML4, ZNF578, EFCAB9, SPAG4, TBC1D3I, PC,
NEK11, TENT4B, CAV3, EXOSC4, ANO2, ACAT2, EEFSEC, ZBBX, ABHD2, ASB17, CPNE2, ERFE, CCDC166, CDC40, SLC26A4, SLC24A5, TMEM63C, SHARPIN, UQCC2, ZFTRAF1, EHBP1, MPC1L, SPATA31G1, IQCN, FANCC,
SPAG17, KLK11, LY6G6F, HAVCR1, TMEM95, MAD2L2, KHDC1L, TULP2, DNAAF6, C20orf141, FBF1, TUBA4B, SRPK2, TRIM66, JRKL, LY6G6C, NFKBIB, NDUFA2, TDP1, TOM1L1, CIMIP6, C3orf22, ECRG4, CFAP100, IZUMO3,
KCNH6, OR14A2, GRIP1, EYS, IL13, P3R3URF, COA8, GNAT1, OLAH, SERPINB4, ZSCAN2, IGF2BP2, DISP3, C12orf56, RSPH9, HOOK1, TEX36, POC1B, EPHA5, TRPA1, ADAD1, CRIP3, POPDC3, GEMIN6, METTL22,
HCAR2, AKAP19, SPATA31F1, CD19, CD2, SPANXD, SMR3B, KCNU1, GOT1, SPATA45, TEKTL1, AGPAT4, CCSER2, NDUFB10, TMF1, EQTN, GRIN2B, B9D1, ACE, SOSTDC1, ZSCAN31, PCDH20, PLA2G2C, CCDC13, PCDH15,
INCA1, RHBG, SPMIP7, RNFT2, CATSPERG, TMEM120A, KBTBD12, SLC25A10, C6orf58, ZSWIM9, ATP1A4, OTUB2, TMC2, NOXRED1, CYB5D1, CDH13, CCDC102B, HAS2, ZNF385D, ATRIP, RSPH14, EIF2B4, KRT73, OR11H6, PRM1,
GOLGA8M, ST8SIA2, SLFNL1, PAH, NPSR1, GPR156, HSF1, SLC22A23, IFT43, CLIC5, METTL27, IFT57, PCP2, DPEP2NB, TZMP1, SEMG2, CUL2, PIAS4, LMX1A, DGKI, DPCD, KRT86, MMP20, MUC12, IKZF3,
CNBD2, ORC1, OTOG, GPD2, TMPRSS7, USP2, TMEM102, HMGB4, ANTKMT, PRPH, IL10, EFCAB8, FAIM2, FAM167A, GARIN6, CYP11B1, ACOXL, PSMB11, GOLGA6L7, LY6G6D, KCNB2, ITPRIPL1, USP50, SERP2, SGF29,
ZNF585A, CDHR2, TBL3, GNG3, NKAIN3, FAM181A, SLC1A2, CDNF, NRG3, C4orf36, PAX3, EHD1, USP25, ARHGAP40, SPMAP1, KLHL11, INTS1, SLC35G6, FAM151A, LYZL2, CABYR, OR8B2, ADGRF3, IQCF1, OR2AK2,
LOC122319696, ATG4D, AIPL1, ERICH6B, GJB4, ARHGEF39, PLAC8L1, TMEM219, ANKUB1, KLHL7, INSL6, TBX1, GID4, CLIP1, GOT1L1, CYTH2, PLAAT1, ZC3H11B, FAM209B, SPATA31D4, DCDC2C, GPA33, C11orf65, CD207, OR2L13,
LRRTM3, AURKAIP1, CDH22, SLAMF9, TMC7, DNAJC5B, OR8G5, TMPRSS4, NT5DC4, PLEKHJ1, SIRPG, RIOK3, NUTM2F, PRKAR2A, GATA1, BAZ1A, TUBA8, DUS1L, TIFAB, ZBTB47, CEP85L, CPTP, SPEGNB, ANXA10, PKD2L1,
IDO2, TEAD2, PRH2, LATS2, LRWD1, C16orf82, WDR38, MYO3A, HBP1, CSTL1, RIMBP3C, KCNH1, HNF1B, OR8A1, LRRC56, CLDN34, NAGS, CALCR, UPK1B, SLC16A7, PDE11A, C1orf185, CEACAM21, PIEZO2, SLC6A13,
APOA5, TOMM20L, CCDC170, MOXD1, SLC27A5, TUBB4B, ATP5IF1, COL22A1, PPM1A, CNGB3, SLC9A4, NXPE1, PTRH1, ATXN3L, FAM53C, GSTT4, MBD3L1, SLC66A2, DRC4, CACNA1I, ZNF479, CNPY3, SPMIP3, ZNF688, ZEB1,
RND2, CCDC187, ZNF713, CA10, PRMT2IP, LIPJ, PRSS3, TTLL9, LRRC63, ECT2L, PTK7, SPACDR, CD200R1L, KIF21B, UBQLN3, ACTRT1, TXNL4A, WDR88, SURF2, DCAF1, PDHA2, EPS8L3, HSPA4L, RSPO4, GUCA1C,
SPDYE6, SH2D7, SCYGR10, PEX10, ARMH2, ZCCHC8, ARL4A, MAPRE3, C1orf202, GALNTL5, ACTL9, LYG2, MROH5, CPEB3, FZR1
